# spliceosomal tri-snRNP complex

Organism: Gallus gallus
Source: Gene Ontology annotations
Aspect: cellular component
Evidence codes: IBA biological aspect of ancestor

A spliceosomal snRNP complex that is formed by the association of the U4/U6 (or U4atac/U6atac) snRNP with the U5 snRNP.

Genes annotated directly (3):
- SNRPD3 (small nuclear ribonucleoprotein D3 polypeptide): part of, IBA
- SNRPGP15 (small nuclear ribonucleoprotein polypeptide G pseudogene 15): part of, IBA
- LSM4 (LSM4 homolog, U6 small nuclear RNA and mRNA degradation associated): part of, IBA

Further genes annotated to more specific terms (22):
PPIH, LSM8, SNRNP40, LSM5, LSM6, SNRPE, A0A8V0YUS2, EFTUD2, TXNL4A, LOC112530002, SNRPN, CFAP410, PRPF6, LOC121108097, PRPF4, SNRNP200, LSM3, SNRPD2, PRPF3, USP39, ZMAT2, SNRPF

Identifier: GO:0097526
Parent terms: is a spliceosomal snRNP complex
Child terms with annotated genes: U4/U6 x U5 tri-snRNP complex (24)
